Organism: Mus musculus
Source: Gene Ontology annotations
Aspect: biological process
Evidence codes: IBA biological aspect of ancestor; IDA direct assay; IEA electronic annotation; IMP mutant phenotype; ISO sequence orthology

Genes annotated directly (7):
- Ada: acts upstream of or within, IMP (occurs in esophagus) PMID:10720488; IMP (occurs in tongue) PMID:10720488; IMP (occurs in stomach proventricular region) PMID:10720488; IMP (occurs in jejunum) PMID:10720488; 78 more | involved in, IDA PMID:16742956; IDA PMID:8064675; IDA PMID:8672487; IBA; 2 more
- Mapda (N6-Methyl-AMP deaminase): involved in, IBA
- Pnp (purine-nucleoside phosphorylase): involved in, IMP PMID:11783524; IDA PMID:8064675
- Uox (urate oxidase): involved in, IDA PMID:16462750
- Urad (ureidoimidazoline (2-oxo-4-hydroxy-4-carboxy-5) decarboxylase): involved in, IDA PMID:16462750
- Urah (urate (5-hydroxyiso-) hydrolase): involved in, IDA PMID:16462750
- Xdh (xanthine dehydrogenase): involved in, IMP PMID:12502743; IDA PMID:1590774; IDA PMID:29895374; IMP PMID:30936145; 4 more

GO term: adenosine catabolic process
The chemical reactions and pathways resulting in the breakdown of adenosine, adenine riboside, a ribonucleoside found widely distributed in cells of every type as the free nucleoside and in combination in nucleic acids and various nucleoside coenzymes.
Identifier: GO:0006154
Synonyms: adenosine breakdown; adenosine catabolism; adenosine degradation
Parent terms: is a adenosine metabolic process; is a purine ribonucleoside catabolic process
